Organism: Schizosaccharomyces pombe
Source: PomBase single-locus phenotype annotations

Genes whose perturbation gives this phenotype (1):
- wpl1 (WAPL family protein): wpl1delta (deletion, cell growth assay) PMID:18079700

Phenotype: increased protein localization to centromeric chromatin during mitotic G1 phase
A cell phenotype observed in the vegetative growth phase of the life cycle in which the localization of a protein to centromeric chromatin is increased during G1 phase of the mitotic cell cycle.
Identifier: FYPO:0005898
Synonyms: increased protein localisation to centromeric chromatin during mitotic G1 phase; increased protein localization to centromeric chromatin during G1 phase during vegetative growth
Parent terms: is a abnormal protein localization to centromeric chromatin during vegetative growth; is a increased protein localization to chromatin during mitotic G1 phase
